Organism: Danio rerio
Source: Alliance of Genome Resources curated wild-type expression
Aspect: zebrafish anatomy

Genes expressed here (6):
- col10a1a (collagen, type X, alpha 1a): (Juvenile:Days 45-89, RNA in situ) PMID:32430393
- col2a1a (collagen, type II, alpha 1a): (Juvenile:Days 45-89, RNA in situ) PMID:32430393
- ihha (Indian hedgehog signaling molecule a): (Juvenile:Days 45-89, RNA in situ) PMID:32430393
- ihhb (Indian hedgehog signaling molecule b): (Juvenile:Days 45-89, RNA in situ) PMID:32430393
- msmo1 (methylsterol monooxygenase 1): (Juvenile:Days 45-89, RNA in situ) PMID:32430393
- ptch1 (patched 1): (Juvenile:Days 45-89, RNA in situ) PMID:32430393

Structure: pterotic
Paired cartilage bone that contacts the autosphenotic anteriorly, the parietal dorsally, the prootic ventrally, and the epiotic and exoccipital posteriorly. The pterotic encloses the horizontal semicircular canal of the inner ear. The lower edge of the pterotic contributes to the hyomandibular facet.
Identifier: ZFA:0000576
Synonyms: autopterotic
Parent terms: is a endochondral bone; part of otic region; part of dermatocranium; part of chondrocranium; part of neurocranium
